# enteroendocrine cell differentiation

Organism: Danio rerio
Source: Gene Ontology annotations
Aspect: biological process
Evidence codes: IMP mutant phenotype

The process in which a relatively unspecialized cell acquires specialized structural and/or functional features of an enteroendocrine cell. Enteroendocrine cells are hormonally active epithelial cells in the gut that constitute the diffuse neuroendocrine system.

Genes annotated directly (1):
- pax6b (paired box 6b): acts upstream of or within, IMP PMID:32867764

Further genes annotated to more specific terms (24):
ankrd55, insm1a, nkx6-2, pax6a, hnf1ba, dachb, gck, wfs1b, cdkal1, lepr, ins, myt1b, glis3, cdx4, rfx6, isl1a, ide, slc30a8, dhps, hnf4a, gcga, arxa, fitm2, insm1b

Identifier: GO:0035883
Parent terms: is a epithelial cell differentiation
Child terms with annotated genes: type B pancreatic cell differentiation (22); pancreatic A cell differentiation (8); pancreatic epsilon cell differentiation (2); intestinal type G enteroendocrine cell differentiation (1); intestinal type I enteroendocrine cell differentiation (1); intestinal type L enteroendocrine cell differentiation (1); intestinal type N enteroendocrine cell differentiation (1); intestinal type D enteroendocrine cell differentiation (5)
